Organism: Macaca mulatta
Source: Gene Ontology annotations
Aspect: biological process
Evidence codes: IBA biological aspect of ancestor; IEA electronic annotation

Genes annotated directly (3):
- ABCC11 (ATP binding cassette subfamily C member 11): involved in, IBA; IEA
- SLC51A (solute carrier family 51 member A): involved in, IBA; IEA
- SLC51B (SLC51 subunit beta): involved in, IBA; IEA

Genes annotated directly: involved in, IEA (12):
ABCB11 ABCC2 ABCC4 ABCD3 ATP8B1 NCOA1 NCOA2 SLC44A1 SLC44A2 SLC44A3 SLC44A4 SLC44A5

Genes annotated directly: involved in, IBA (8):
- SLC10A4 (solute carrier family 10 member 4)
- SLC10A6 (solute carrier family 10 member 6)
- SLCO1C1 (solute carrier organic anion transporter family member 1C1)
- SLC10A5 (solute carrier family 10 member 5)
- SLC10A1 (solute carrier family 10 member 1)
- SLCO1B3 (solute carrier organic anion transporter family member 1B3)
- SLC10A2 (solute carrier family 10 member 2)
- SLCO1A2 (solute carrier organic anion transporter family member 1A2)

GO term: bile acid and bile salt transport
The directed movement of bile acid and bile salts into, out of or within a cell, or between cells, by means of some agent such as a transporter or pore.
Identifier: GO:0015721
Parent terms: is a lipid transport; is a monocarboxylic acid transport; is a organic hydroxy compound transport
Child terms with annotated genes: canalicular bile acid transport (1)
